# THAP1 (THAP domain containing 1) (part 2 of 2)

Organism: Homo sapiens
Source: TFLink, small- and large-scale evidence

Targets, continued:
MTERF4, MTF1, MTFMT, MTFP1, MTFR1, MTFR2, MTG1, MTG2, MTHFD1, MTHFD2L, MTHFR, MTHFSD, MTIF2, MTMR10, MTMR12, MTMR4, MTMR8, MTMR9, MTOR, MTPN, MTR, MTRES1, MTSS2, MTUS1, MTUS2,
MTX1, MTX2, MUC1, MUC4, MUL1, MVD, MXD3, MXD4, MYBL2, MYCBP2, MYCL, MYD88, MYDGF, MYH10, MYL12A, MYL12B, MYLIP, MYNN, MYO10, MYO18A, MYO19, MYO5A, MYO6, MYO7A, MYO9B,
MYOD1, MYOM3, MYORG, MYPOP, MYT1, MZF1, MZT1, MZT2A, MZT2B, N4BP1, N4BP2, N4BP3, NAA10, NAA15, NAA35, NAA38, NAA40, NAA60, NAALADL1, NAB2, NACAD, NACC1, NACC2, NADK, NADSYN1,
NAE1, NAGLU, NAGPA, NAIF1, NALF1, NALF2, NANOS3, NANP, NANS, NAP1L1, NAP1L5, NAPA, NAPEPLD, NAPG, NAPRT, NARF, NARS1, NAT10, NAT14, NAT9, NATD1, NAXE, NBEAL1, NBEAL2, NBL1,
NBPF1, NBPF3, NBR1, NCAM1, NCAPD2, NCAPG2, NCAPH, NCAPH2, NCBP1, NCBP2, NCBP2AS2, NCDN, NCLN, NCOA1, NCOA3, NCOA4, NCOA5, NCOA6, NCOR2, NCR3LG1, NCS1, NDC80, NDOR1, NDRG3, NDST1,
NDST2, NDUFA10, NDUFA13, NDUFA2, NDUFA7, NDUFAB1, NDUFAF1, NDUFAF4, NDUFAF5, NDUFAF6, NDUFAF7, NDUFAF8, NDUFB1, NDUFB10, NDUFB4, NDUFB5, NDUFB6, NDUFB9, NDUFC2-KCTD14, NDUFS2, NDUFS3, NDUFS4, NDUFS5, NDUFS6, NDUFS7,
NDUFS8, NDUFV1, NDUFV3, NECAB3, NECAP1, NECAP2, NECTIN1, NECTIN2, NEDD1, NEDD4, NEDD4L, NEK1, NEK10, NEK2, NEK4, NEK5, NELFA, NELFB, NELFCD, NELFE, NEMP1, NEMP2, NENF, NET1, NEU1,
NEURL1B, NEURL2, NEURL3, NEURL4, NEUROD1, NEXN, NF2, NFASC, NFATC2, NFE2, NFE2L1, NFE2L2, NFIC, NFKB1, NFKB2, NFKBIA, NFKBIB, NFS1, NFXL1, NFYA, NFYB, NGFR, NGLY1, NGRN, NHERF1,
NHERF4, NHLRC3, NHLRC4, NHSL1, NHSL3, NIBAN1, NICN1, NIF3L1, NIFK, NINJ1, NIPA2, NIPAL3, NIPBL, NIT1, NKAIN1, NKAIN4, NKAP, NKD2, NKTR, NLE1, NLK, NME1, NME2, NME3, NME6,
NMNAT1, NMRAL1, NMT1, NOA1, NOAZFP, NOC2L, NOC4L, NOCT, NOD1, NOG, NOL10, NOL3, NOL4L, NOL6, NOL7, NOL8, NOL9, NOLC1, NOM1, NOP14, NOP16, NOP2, NOP53, NOP58, NOP9,
NOS3, NOSIP, NOTCH1, NOTUM, NOVA2, NOXA1, NOXO1, NPAS1, NPAS2, NPB, NPC1, NPEPL1, NPHP1, NPHP3, NPHP4, NPHS1, NPIPB2, NPLOC4, NPR3, NPRL3, NPTN, NPTX1, NPTXR, NPW, NR1D1,
NR1D2, NR1H2, NR2C2, NR2F6, NR4A2, NR4A3, NR6A1, NRARP, NRBP2, NRDC, NRF1, NRIP2, NRIP3, NRL, NRN1L, NRROS, NRXN2, NSD2, NSD3, NSL1, NSMCE2, NSMCE3, NSMCE4A, NSMF, NSUN2,
NT5C2, NT5C3A, NT5DC1, NT5DC2, NT5DC3, NT5DC4, NT5M, NTAN1, NTF4, NTHL1, NTN3, NTNG2, NTRK1, NTSR1, NUBP1, NUBP2, NUCB2, NUDC, NUDCD1, NUDCD3, NUDT1, NUDT16, NUDT16L1, NUDT18, NUDT19,
NUDT2, NUDT22, NUDT3, NUDT5, NUDT8, NUF2, NUFIP1, NUFIP2, NUP133, NUP153, NUP155, NUP188, NUP210, NUP214, NUP35, NUP42, NUP43, NUP50, NUP54, NUP62, NUP98, NUS1, NUSAP1, NUTF2, NVL,
NXPE3, NXPH1, NXPH3, NYAP1, OAT, OAZ1, OAZ2, OBI1, OBSCN, OBSCN-AS1, OCEL1, OCIAD1, ODAD1, ODAD3, ODAD4, ODC1, ODR4, OFD1, OGDH, OGDHL, OGFOD3, OGFR, OGT, OLA1, OLFM2,
OLIG1, OMA1, ONECUT3, OOEP, OPA1, OPRL1, ORAI3, ORC1, ORC2, ORC3, ORC5, ORC6, ORMDL1, ORMDL3, OS9, OSBP, OSBPL11, OSBPL1A, OSBPL6, OSBPL8, OSER1, OSGEP, OSR2, OST4, OTOP2,
OTUB2, OTUD1, OTUD3, OTUD4, OTUD5, OTUD7A, OTUD7B, OTULIN, OVCA2, OXA1L, OXCT1, OXLD1, OXNAD1, P2RY2, P3H1, P3H4, P4HA1, P4HA3, P4HB, PA2G4, PABPC1, PABPC1L, PABPC4, PABPN1, PACRG,
PACS1, PACSIN2, PACSIN3, PADI2, PAFAH1B2, PAFAH2, PAGR1, PAK2, PALB2, PALD1, PALM2AKAP2, PALS2, PAN2, PAN3, PANK3, PANK4, PANO1, PANX1, PANX2, PAPSS1, PAQR3, PAQR5, PAQR6, PARD6A, PARD6B,
PARK7, PARL, PARN, PARP1, PARP11, PARP2, PARP3, PARP6, PARPBP, PARS2, PASK, PATL1, PATL2, PATZ1, PAXIP1, PBRM1, PBX2, PBX3, PBXIP1, PC, PCBD2, PCBP1, PCBP2, PCBP3, PCBP4,
PCCA, PCDH9, PCED1A, PCED1B, PCF11, PCGF2, PCGF5, PCGF6, PCID2, PCIF1, PCLAF, PCMTD1, PCNA, PCNP, PCNT, PCNX1, PCNX2, PCNX3, PCSK1, PCSK4, PCSK6, PCSK7, PCYT1A, PCYT2, PDAP1,
PDCD10, PDCD11, PDCD2, PDCD2L, PDCD5, PDCD6, PDCD6IP, PDCD7, PDCL3, PDE10A, PDE11A, PDE12, PDE3B, PDE4A, PDE6D, PDE6G, PDE7A, PDE8A, PDF, PDGFA, PDGFRB, PDHA1, PDIA2, PDIA3, PDIA4,
PDIA5, PDIK1L, PDLIM5, PDRG1, PDS5A, PDS5B, PDSS1, PDSS2, PDXK, PDXP, PDZD2, PDZD8, PDZD9, PDZK1IP1, PEAK3, PEAR1, PEBP4, PEDS1, PEDS1-UBE2V1, PEF1, PELP1, PEMT, PEPD, PER1, PER3,
PERM1, PERP, PET100, PET117, PEX1, PEX10, PEX12, PEX16, PEX3, PEX6, PEX7, PFDN2, PFDN6, PFKFB1, PFKFB3, PFKL, PFN1, PFN4, PGAM5, PGAP2, PGAP4, PGAP6, PGBD1, PGBD2, PGBD4,
PGCKA1, PGF, PGGHG, PGLS, PGM2, PGP, PGS1, PHAF1, PHB2, PHC2, PHC3, PHF12, PHF13, PHF20, PHF20L1, PHF21A, PHF23, PHF3, PHF5A, PHF6, PHF7, PHIP, PHKA2, PHKB, PHKG2,
PHLDA2, PHLPP1, PHOSPHO2, PHRF1, PHTF1, PHYKPL, PI4K2B, PIAS2, PIAS3, PIAS4, PIBF1, PIDD1, PIERCE1, PIERCE2, PIEZO1, PIGA, PIGBOS1, PIGC, PIGF, PIGG, PIGH, PIGK, PIGL, PIGM, PIGN,
PIGP, PIGQ, PIGV, PIGW, PIGX, PIGY, PIGZ, PIH1D1, PIK3C2B, PIK3C3, PIK3CA, PIK3CB, PIK3R1, PIK3R2, PIK3R3, PIKFYVE, PIM1, PIM2, PIM3, PIN1, PINK1, PINLYP, PINX1, PIP4K2A, PIP4K2B,
PIP4K2C, PIP4P1, PIP5K1B, PIP5K1C, PIP5KL1, PIPOX, PITHD1, PITPNM1, PITPNM2, PJA2, PJVK, PKD1L2, PKD2, PKD2L2, PKDCC, PKMYT1, PKN2, PKN3, PKNOX1, PKP3, PKP4, PLA2G12A, PLA2G15, PLA2G3, PLA2G4B,
PLA2G4C, PLA2G6, PLAG1, PLAGL1, PLAGL2, PLBD2, PLCB3, PLCD1, PLCG1, PLD3, PLD6, PLEC, PLEKHA1, PLEKHA2, PLEKHA3, PLEKHA4, PLEKHA5, PLEKHG5, PLEKHM2, PLEKHM3, PLEKHN1, PLEKHO2, PLGRKT, PLIN4, PLK3,
PLK5, PLLP, PLOD3, PLPBP, PLPPR2, PLPPR3, PLXDC1, PLXNA1, PLXNA2, PLXNA3, PLXNB2, PMAIP1, PMEL, PMF1, PMPCA, PMVK, PNISR, PNKD, PNMA1, PNMA8A, PNO1, PNPLA3, PNPLA7, PNPLA8, PNPO,
POC1A, POC1B, PODNL1, POFUT1, POFUT2, POGK, POGLUT1, POGLUT2, POGZ, POLA1, POLA2, POLD1, POLD3, POLDIP2, POLDIP3, POLE, POLE2, POLE3, POLE4, POLG, POLG2, POLH, POLI, POLK, POLL,
POLM, POLN, POLR1A, POLR1B, POLR1D, POLR2B, POLR2E, POLR2H, POLR2I, POLR2J3, POLR2L, POLR2M, POLR3A, POLR3B, POLR3C, POLR3D, POLR3E, POLR3G, POLR3GL, POLR3K, POLRMT, POM121, POMGNT2, POMK, POMP,
POMT1, POMT2, POP7, POU2F1, POU2F2, POU3F1, POU3F2, POU6F1, POU6F2, PPA2, PPARD, PPEF1, PPFIA1, PPFIA4, PPHLN1, PPIA, PPIB, PPID, PPIF, PPIG, PPIH, PPIL2, PPIL3, PPIL4, PPIL6,
PPM1B, PPM1E, PPM1F, PPM1G, PPM1K, PPME1, PPOX, PPP1CA, PPP1CB, PPP1CC, PPP1R11, PPP1R12B, PPP1R12C, PPP1R13B, PPP1R13L, PPP1R14A, PPP1R14B, PPP1R15B, PPP1R16A, PPP1R16B, PPP1R1B, PPP1R3D, PPP1R3E, PPP1R7, PPP1R8,
PPP1R9B, PPP2CA, PPP2R1A, PPP2R2C, PPP2R2D, PPP2R3B, PPP2R3C, PPP2R5A, PPP2R5B, PPP2R5C, PPP2R5E, PPP3CB, PPP4C, PPP4R3A, PPP5D1P, PPP6C, PPP6R1, PPP6R2, PPP6R3, PPRC1, PPTC7, PPY, PRADC1, PRAG1, PRAME,
PRC1, PRDM10, PRDM16, PRDM4, PRDM8, PRDX2, PRDX5, PRDX6, PREB, PRELID1, PRELID2, PRELID3A, PRELID3B, PREPL, PREX1, PRF1, PRICKLE3, PRICKLE4, PRIM1, PRIMPOL, PRKAA1, PRKAB1, PRKAB2, PRKACA, PRKAG1,
PRKAG2, PRKAR1B, PRKAR2B, PRKCA, PRKCB, PRKCE, PRKCQ, PRKCZ, PRKD3, PRKDC, PRKN, PRKRIP1, PRMT2, PRMT3, PRMT5, PRMT6, PRMT7, PROB1, PROCA1, PROKR1, PRORP, PROSER1, PROSER2, PROSER3, PRPF3,
PRPF38A, PRPF38B, PRPF40A, PRPF40B, PRPF6, PRPF8, PRPSAP1, PRR11, PRR12, PRR14, PRR14L, PRR22, PRR29, PRR3, PRR35, PRR5, PRR5-ARHGAP8, PRR7, PRRC2A, PRRC2B, PRRC2C, PRRG2, PRRT1, PRRT1B, PRRT2,
PRRT4, PRSS21, PRSS27, PRSS42P, PRSS50, PRSS51, PRTFDC1, PRTG, PRUNE1, PSAT1, PSCA, PSD, PSENEN, PSKH1, PSMA1, PSMA5, PSMA6, PSMA7, PSMB1, PSMB3, PSMB5, PSMB6, PSMB7, PSMB8, PSMC3,
PSMC3IP, PSMC4, PSMC5, PSMD1, PSMD10, PSMD12, PSMD13, PSMD3, PSMD5, PSMD6, PSMD7, PSMD8, PSME1, PSME3, PSME4, PSMG1, PSMG2, PSORS1C2, PSPH, PSRC1, PSTK, PSTPIP2, PTAR1, PTBP1, PTBP3,
PTCD1, PTCD2, PTCD3, PTCH1, PTDSS1, PTDSS2, PTEN, PTER, PTGDS, PTGES3, PTGES3L, PTK2, PTK2B, PTK6, PTOV1, PTP4A3, PTPDC1, PTPN1, PTPN12, PTPN13, PTPN18, PTPN23, PTPN6, PTPN9, PTPRCAP,
PTPRJ, PTPRN2, PTPRS, PTPRU, PTRH1, PTRHD1, PTS, PTTG1IP, PUDP, PURA, PURB, PURG, PUS1, PUS7, PUS7L, PUSL1, PWP1, PXDC1, PXMP2, PXN, PXT1, PYCR2, PYCR3, PYGO2, QKI,
QRFP, QRSL1, QSER1, QSOX2, QTGAL, QTMAN, QTRT1, QTRT2, R3HDM2, RAB10, RAB11A, RAB11B, RAB11FIP1, RAB11FIP2, RAB11FIP4, RAB12, RAB14, RAB18, RAB19, RAB1A, RAB1B, RAB21, RAB22A, RAB23, RAB24,
RAB27A, RAB28, RAB2A, RAB30, RAB31, RAB32, RAB36, RAB39A, RAB3A, RAB3D, RAB3GAP2, RAB40C, RAB4B, RAB5A, RAB5B, RAB5C, RAB6A, RAB7A, RAB8A, RABEP1, RABGAP1L, RABGEF1, RABL6, RAC3, RACGAP1,
RAD1, RAD17, RAD21, RAD23A, RAD50, RAD51AP2, RAD51C, RAD52, RAD54L, RAD9A, RAE1, RAET1E, RAF1, RAG1, RAI1, RAI14, RALA, RALB, RALBP1, RALGDS, RALGPS2, RAMP1, RAN, RANBP1, RANBP10,
RANBP2, RANBP3, RANBP9, RANGAP1, RAP1B, RAP1GAP, RAP1GDS1, RAP2B, RAPGEF1, RAPGEF2, RAPH1, RAPSN, RARA, RARS2, RASA2, RASA3, RASAL2, RASD1, RASD2, RASGEF1C, RASGRP2, RASL11B, RASSF4, RAVER1, RAVER2,
RB1, RBBP4, RBBP5, RBBP6, RBBP7, RBBP9, RBCK1, RBFA, RBIS, RBL1, RBM12, RBM15, RBM15B, RBM17, RBM18, RBM19, RBM22, RBM27, RBM28, RBM33, RBM34, RBM38, RBM39, RBM45, RBM48,
RBMX, RBMXL1, RBP5, RBP7, RBPMS2, RBSN, RC3H2, RCAN1, RCBTB1, RCC1, RCC1L, RCCD1, RCOR1, RCOR2, RCOR3, RCSD1, RDH13, RDM1, RDX, RECQL, RECQL4, RECQL5, REDIC1, REEP2, REEP3,
REEP6, REL, RELA, RELB, RELCH, RELL1, RELL2, REM2, REPIN1, REPS1, RER1, RERE, RESF1, RET, RETREG2, RETREG3, REV1, REX1BD, REXO1, REXO2, REXO4, REXO5, RFC1, RFC2, RFESD,
RFK, RFLNA, RFT1, RFWD3, RFX1, RFX2, RFX3, RFX7, RFX8, RFXANK, RGCC, RGL1, RGL2, RGL3, RGMA, RGP1, RGS10, RGS12, RGS19, RGS2, RGS5, RGS9BP, RHBDD3, RHBDF1, RHBDF2,
RHBDL1, RHCE, RHEB, RHOB, RHOBTB1, RHOBTB2, RHOC, RHOG, RHOT2, RHPN1, RHPN2, RIBC1, RIC8A, RIC8B, RICTOR, RIF1, RIIAD1, RILP, RILPL1, RIMKLA, RIMOC1, RING1, RINL, RIOK3, RIPK1,
RIPK2, RIPOR3, RITA1, RLF, RMC1, RMDN1, RMI1, RMND1, RMND5B, RNASE11, RNASE4, RNASEH2C, RNASEK, RNASEK-C17orf49, RND2, RNF11, RNF113A, RNF114, RNF121, RNF123, RNF126, RNF138, RNF139, RNF141, RNF149,
RNF151, RNF157, RNF166, RNF168, RNF170, RNF181, RNF185, RNF187, RNF19B, RNF2, RNF20, RNF213, RNF214, RNF215, RNF217, RNF24, RNF26, RNF31, RNF32, RNF34, RNF38, RNF39, RNF4, RNF40, RNF6,
RNF7, RNFT2, RNMT, RNPS1, RO60, ROBO3, ROGDI, ROMO1, ROR2, RP9, RPA1, RPA2, RPA3, RPAP1, RPAP2, RPF2, RPGRIP1L, RPIA, RPL10A, RPL11, RPL12, RPL13, RPL13A, RPL14, RPL18,
RPL18A, RPL23, RPL26, RPL26L1, RPL27, RPL27A, RPL28, RPL29, RPL32, RPL35, RPL36, RPL36AL, RPL37, RPL38, RPL39, RPL39L, RPL3L, RPL6, RPL7L1, RPL8, RPLP1, RPLP2, RPN1, RPP14, RPP21,
RPP40, RPRD1B, RPRM, RPS10, RPS10-NUDT3, RPS11, RPS12, RPS13, RPS14, RPS15, RPS15A, RPS17, RPS18, RPS19, RPS19BP1, RPS2, RPS20, RPS21, RPS25, RPS26, RPS27L, RPS28, RPS29, RPS3, RPS3A,
RPS5, RPS6KA1, RPS6KA4, RPS6KB1, RPS6KB2, RPS6KC1, RPS7, RPTOR, RPUSD1, RPUSD4, RRAGB, RRAGC, RRAGD, RRAS, RRAS2, RRBP1, RREB1, RRM1, RRM2, RRP1, RRP15, RRP1B, RRP36, RRP9, RRS1,
RSAD1, RSAD2, RSBN1, RSBN1L, RSF1, RSL1D1, RSPH1, RSPH14, RSPH3, RSPO1, RSRC1, RSRP1, RSU1, RTCA, RTEL1-TNFRSF6B, RTF2, RTL10, RTL8A, RTL8C, RTN2, RTN4IP1, RTN4R, RTN4RL1, RTTN, RUBCN,
RUFY1, RUFY2, RUNDC1, RUNDC3A, RUSC1, RUSC2, RUVBL1, RUVBL2, RWDD1, RWDD2A, RWDD3, RWDD4, RXFP3, RXRA, RXRB, RYBP, RYK, S100A11, S100A2, S100A7P3, S100PBP, S1PR4, SACK1D, SACK1F, SACK1G,
SACK1H, SACM1L, SAE1, SAFB, SAMD10, SAMD11, SAMD14, SAMD3, SAMD4A, SAMD4B, SAMD5, SAMHD1, SAMM50, SAMTOR, SAP18, SAP30BP, SAP30L, SAPCD2, SAR1A, SAR1B, SARNP, SART1, SART3, SASS6, SAT1,
SAXO2, SAXO6, SAYSD1, SBDS, SBF2, SBNO1, SBNO2, SCAF1, SCAF11, SCAF4, SCAF8, SCAI, SCAMP1, SCAMP2, SCAMP4, SCAMP5, SCAPER, SCCPDH, SCFD1, SCFD2, SCLY, SCMH1, SCML2, SCN5A, SCN9A,
SCNN1G, SCO2, SCPEP1, SCRIB, SCRT1, SCYL1, SCYL3, SDAD1, SDC4, SDCBP, SDCCAG8, SDE2, SDF2, SDF2L1, SDF4, SDHA, SDHAF1, SDHAF2, SDHAF3, SDS, SEC11A, SEC13, SEC14L5, SEC14L6, SEC16A,
SEC22A, SEC22B, SEC23B, SEC23IP, SEC24A, SEC24B, SEC61A2, SECISBP2, SECISBP2L, SEL1L, SELENOH, SELENOK, SELENON, SELENOW, SEM1, SEMA3D, SEMA7A, SENP1, SENP3, SENP3-EIF4A1, SENP5, SEPHS1, SEPTIN1, SEPTIN11, SEPTIN2,
SEPTIN5, SEPTIN6, SEPTIN7, SERAC1, SERBP1, SERINC5, SERPINB9, SERPIND1, SERPINH1, SERPINI1, SERTAD2, SERTAD3, SESN1, SETD1A, SETD2, SETD3, SETD5, SETD6, SETD9, SETMAR, SETX, SEZ6L2, SF3A1, SF3A2, SF3B1,
SF3B4, SF3B5, SFN, SFPQ, SFR1, SFSWAP, SFT2D1, SFT2D2, SFT2D3, SFTA2, SFTPB, SFXN2, SFXN3, SGK3, SGMS1, SGO1, SGO2, SGSH, SGSM2, SGTA, SH2B1, SH2B3, SH2D3C, SH2D4B, SH2D7,
SH3BGR, SH3BGRL2, SH3BP5L, SH3GL1, SH3RF1, SH3RF2, SH3YL1, SHARPIN, SHB, SHC1, SHC2, SHF, SHH, SHKBP1, SHLD1, SHLD3, SHOC2, SHPK, SHPRH, SHROOM1, SIDT2, SIGLEC5, SIGMAR1, SIK2, SIK3,
SIL1, SIPA1, SIPA1L1, SIPA1L3, SIRAL1, SIRAL2, SIRT1, SIRT2, SIRT3, SIRT5, SIRT6, SIRT7, SIVA1, SIX5, SKA1, SKA2, SKA3, SKAP2, SKI, SKIC2, SKIC8, SKIDA1, SKIL, SKP1, SKP2,
SLBP, SLC10A3, SLC12A2, SLC12A5, SLC12A6, SLC12A7, SLC12A9, SLC15A4, SLC16A11, SLC16A13, SLC17A5, SLC17A7, SLC1A4, SLC1A5, SLC20A1, SLC22A23, SLC22A31, SLC22A4, SLC22A5, SLC24A1, SLC25A1, SLC25A10, SLC25A12, SLC25A13, SLC25A14,
SLC25A15, SLC25A16, SLC25A19, SLC25A20, SLC25A22, SLC25A23, SLC25A25, SLC25A28, SLC25A29, SLC25A3, SLC25A30, SLC25A32, SLC25A33, SLC25A34, SLC25A35, SLC25A36, SLC25A38, SLC25A4, SLC25A40, SLC25A44, SLC25A51, SLC25A53, SLC26A2, SLC26A6, SLC27A2,
SLC27A4, SLC27A5, SLC29A1, SLC29A2, SLC29A3, SLC2A10, SLC2A13, SLC2A5, SLC2A6, SLC2A8, SLC30A1, SLC30A6, SLC30A8, SLC31A2, SLC33A1, SLC33A2, SLC35A2, SLC35A4, SLC35A5, SLC35B2, SLC35B3, SLC35B4, SLC35D1, SLC35E1, SLC35E2B,
SLC35E3, SLC35F2, SLC35F3, SLC35F6, SLC35G1, SLC35H1, SLC37A3, SLC38A12, SLC38A6, SLC38A7, SLC39A13, SLC39A14, SLC39A3, SLC39A4, SLC39A6, SLC39A7, SLC39A9, SLC3A2, SLC41A1, SLC43A1, SLC43A2, SLC44A1, SLC45A3, SLC45A4, SLC47A2,
SLC49A4, SLC4A1, SLC51A, SLC5A3, SLC5A5, SLC5A6, SLC60A2, SLC61A1, SLC66A1, SLC66A2, SLC68A1, SLC6A20, SLC6A6, SLC71A1, SLC71A2, SLC75A1, SLC7A1, SLC7A4, SLC7A5, SLC7A6, SLC7A6OS, SLC7A9, SLC8B1, SLC9A1, SLC9A6,
SLC9A8, SLCO3A1, SLCO4A1, SLF2, SLFN13, SLFN5, SLK, SLMAP, SLTM, SLX4, SLX4IP, SLX9, SMAD2, SMAD5, SMAD6, SMAD7, SMARCA4, SMARCA5, SMARCAL1, SMARCC1, SMARCC2, SMARCD1, SMCHD1, SMCR8, SMDT1,
SMG5, SMG6, SMG7, SMIM1, SMIM12, SMIM13, SMIM14, SMIM15, SMIM24, SMIM26, SMIM33, SMIM7, SMKR1, SMPD2, SMPD4, SMS, SMU1, SMURF1, SMURF2, SMYD3, SMYD4, SNAI1, SNAI3, SNAP23, SNAP25,
SNAP29, SNAP47, SNAPC2, SNAPC4, SNAPC5, SNAPIN, SNCB, SND1, SNIP1, SNRK, SNRNP200, SNRNP35, SNRNP70, SNRPA, SNRPA1, SNRPB, SNRPB2, SNRPC, SNRPD1, SNRPD2, SNRPD3, SNRPE, SNRPF, SNTA1, SNX11,
SNX13, SNX14, SNX15, SNX17, SNX18, SNX19, SNX20, SNX29, SNX3, SNX33, SNX5, SNX6, SNX8, SOAT1, SOAT2, SOBP, SOCS1, SOCS3, SOCS4, SOCS5, SOHLH2, SON, SORBS1, SORCS2, SORD,
SORL1, SORT1, SOS1, SOS2, SOWAHD, SOX12, SOX7, SOX8, SP1, SP2, SP3, SP4, SP9, SPACA5, SPACA9, SPACDR, SPAG17, SPAG4, SPAG7, SPAG8, SPAG9, SPAST, SPATA2, SPATA20, SPATA2L,
SPATA3, SPATA33, SPATA6, SPCS1, SPCS2, SPECC1, SPEN, SPESP1, SPG11, SPG7, SPHK2, SPICE1, SPIN1, SPINK2, SPINT1, SPIRE2, SPNS1, SPNS2, SPO11, SPOCD1, SPON2, SPOPL, SPOUT1, SPPL2A, SPPL2B,
SPPL3, SPRED1, SPRED2, SPRED3, SPRING, SPRY2, SPRYD3, SPRYD4, SPSB1, SPSB2, SPSB3, SPTB, SPTLC1, SPTLC2, SPTY2D1, SQLE, SQSTM1, SRA1, SRCAP, SRCIN1, SRD5A1, SREK1, SREK1IP1, SRFBP1, SRGAP1,
SRGAP3, SRI, SRM, SRP68, SRP72, SRP9, SRPRA, SRRD, SRRM3, SRRM5, SRRT, SRSF11, SRSF2, SRSF4, SRSF7, SRSF8, SRSF9, SRXN1, SS18L1, SS18L2, SSBP1, SSBP4, SSH1, SSH2, SSNA1,
SSPOP, SSR3, SSU72, ST13, ST20, ST3GAL2, ST7, ST8SIA6, STAG1, STAG3, STAM2, STAP2, STAR, STARD3, STARD4, STARD9, STAT1, STAT5B, STAU1, STIL, STIM2, STIMATE, STIMATE-MUSTN1, STIP1, STK10,
STK11IP, STK16, STK3, STK32C, STK36, STK4, STK40, STKLD1, STMN3, STMP1, STN1, STOM, STOML1, STON2, STPG1, STRADA, STRADB, STRAP, STRBP, STRIP2, STRN, STRN3, STT3B, STUB1, STX10,
STX16, STX16-NPEPL1, STX18, STX1A, STX1B, STX4, STX5, STXBP2, STXBP3, STXBP5, STYXL1, SUCLA2, SUCLG2, SUDS3, SUFU, SUGP1, SULT4A1, SULT6B1, SUMF1, SUN2, SUPT20H, SUPT3H, SUPT4H1, SUPV3L1, SURF1,
SURF2, SURF4, SUV39H2, SVBP, SWSAP1, SYCE1L, SYCP2, SYDE2, SYK, SYMPK, SYN1, SYNCRIP, SYNDIG1L, SYNE3, SYNGAP1, SYNGR2, SYNGR3, SYNGR4, SYNJ1, SYNJ2, SYNRG, SYP, SYPL1, SYS1, SYS1-DBNDD2,
SYSRN, SYT17, SYT5, SYT6, SYT7, SZRD1, TAB1, TAB3, TACC3, TACO1, TADA1, TADA3, TAF11, TAF12, TAF13, TAF1C, TAF3, TAF4, TAF5L, TAF8, TAF9, TAFAZZIN, TAL1, TAMM41, TANGO2,
TAOK1, TAOK2, TAOK3, TAP2, TAPT1, TARBP2, TAS1R1, TASOR2, TASP1, TATDN1, TATDN3, TAX1BP1, TAX1BP3, TBC1D10B, TBC1D10C, TBC1D13, TBC1D14, TBC1D15, TBC1D16, TBC1D17, TBC1D2, TBC1D20, TBC1D22A, TBC1D22B, TBC1D23,
TBC1D24, TBC1D31, TBC1D4, TBC1D7, TBC1D9B, TBCB, TBCC, TBCCD1, TBCD, TBCE, TBCEL, TBCK, TBKBP1, TBL3, TBP, TBX1, TBX15, TBX18, TBX21, TBX6, TBXAS1, TCAF1, TCAP, TCEA1, TCEANC,
TCEANC2, TCERG1, TCF12, TCF15, TCF19, TCF25, TCF3, TCF7, TCFL5, TCIRG1, TCN2, TCP1, TCTA, TCTN1, TDG, TDP1, TDRD15, TDRD7, TEAD1, TEAD3, TEC, TECPR1, TECPR2, TEDC1, TEFM,
TEKT3, TEKTIP1, TEN1, TENT4A, TENT5A, TENT5C, TEPSIN, TERF2IP, TES, TESC, TESK1, TET1, TET3, TEX10, TEX14, TEX22, TEX261, TEX38, TEX52, TEX54, TEX9, TFB1M, TFB2M, TFDP1, TFIP11,
TGDS, TGFA, TGFB1, TGFB2, TGFBRAP1, TGIF2, TGIF2-RAB5IF, TGS1, THADA, THAP1, THAP12, THAP2, THAP3, THAP4, THAP5, THAP7, THAP8, THBD, THBS3, THBS4, THEM6, THOC1, THOC6, THOC7, THOP1,
THRAP3, THRB, THSD8, THTPA, THUMPD1, THYN1, TIA1, TIAL1, TIGD1, TIGD4, TIGD5, TIGD6, TIGD7, TIMCC, TIMELESS, TIMM10B, TIMM13, TIMM17A, TIMM21, TIMM22, TIMM29, TIMM9, TIMMDC1, TINCR, TINF2,
TIPIN, TIPRL, TIRAP, TJP3, TK1, TK2, TKFC, TKTL2, TLCD1, TLCD3B, TLCD4, TLCD4-RWDD3, TLE3, TLE5, TLE6, TLL2, TLN1, TLN2, TLNRD1, TLR5, TM2D2, TM2D3, TM7SF2, TM7SF3, TM9SF1,
TM9SF4, TMA16, TMA7, TMBIM4, TMBIM6, TMC7, TMC8, TMCC2, TMCO1, TMCO4, TMED1, TMED10, TMED2, TMED5, TMED8, TMED9, TMEFF1, TMEM101, TMEM106B, TMEM107, TMEM108, TMEM11, TMEM116, TMEM117, TMEM120A,
TMEM120B, TMEM121B, TMEM126B, TMEM127, TMEM128, TMEM129, TMEM130, TMEM131, TMEM131L, TMEM132B, TMEM134, TMEM141, TMEM143, TMEM144, TMEM147, TMEM14A, TMEM14B, TMEM14C, TMEM160, TMEM161A, TMEM164, TMEM165, TMEM167A, TMEM167B, TMEM17,
TMEM170B, TMEM175, TMEM179B, TMEM182, TMEM183A, TMEM184A, TMEM186, TMEM187, TMEM198, TMEM200A, TMEM200B, TMEM201, TMEM203, TMEM204, TMEM208, TMEM217, TMEM218, TMEM219, TMEM221, TMEM222, TMEM223, TMEM225B, TMEM230, TMEM232, TMEM238,
TMEM242, TMEM245, TMEM248, TMEM25, TMEM250, TMEM254, TMEM256, TMEM256-PLSCR3, TMEM259, TMEM263, TMEM267, TMEM33, TMEM38A, TMEM38B, TMEM39A, TMEM41A, TMEM41B, TMEM45A, TMEM50B, TMEM52, TMEM53, TMEM54, TMEM59, TMEM63A, TMEM67,
TMEM68, TMEM69, TMEM70, TMEM72, TMEM79, TMEM80, TMEM87B, TMEM9, TMEM94, TMIE, TMOD2, TMOD3, TMPO, TMPPE, TMPRSS3, TMSB10, TMTC2, TMTC3, TMUB2, TMX2, TMX3, TNFAIP1, TNFAIP2, TNFAIP3, TNFRSF14,
TNFRSF18, TNFRSF21, TNFRSF6B, TNK1, TNKS, TNKS2, TNNC1, TNNI2, TNNI3, TNPO3, TNRC18, TNRC6B, TNRC6C, TOGARAM1, TOLLIP, TOM1, TOM1L2, TOMM20, TOMM22, TOMM34, TOMM40, TOMM40L, TOMM5, TOMM6, TONSL,
TOP1MT, TOP2A, TOP3A, TOP3B, TOPORS, TOR1A, TOR1AIP1, TOR1AIP2, TOR1B, TOR2A, TOR4A, TP53, TP53BP1, TP53BP2, TP53I3, TP53INP1, TP73, TPBGL, TPD52L2, TPGS1, TPGS2, TPH2, TPI1, TPM2, TPMT,
TPP1, TPP2, TPPP, TPPP2, TPPP3, TPR, TPRA1, TPRG1L, TPRKB, TPRN, TPT1, TRABD, TRABD2B, TRAF2, TRAF4, TRAF6, TRAF7, TRAFD1, TRAK1, TRAK2, TRAM1, TRAM2, TRAP1, TRAPPC10, TRAPPC12,
TRAPPC13, TRAPPC14, TRAPPC2, TRAPPC2B, TRAPPC2L, TRAPPC3, TRAPPC4, TRAPPC5, TRAPPC6A, TRAPPC8, TRAV22, TRBV2, TRDJ3, TRDMT1, TREML2, TRERF1, TREX2, TRIAP1, TRIB1, TRIB2, TRIM11, TRIM14, TRIM15, TRIM2, TRIM23,
TRIM24, TRIM25, TRIM27, TRIM33, TRIM35, TRIM37, TRIM39, TRIM4, TRIM41, TRIM46, TRIM52, TRIM58, TRIM59, TRIM65, TRIM66, TRIM68, TRIM7, TRIM72, TRIO, TRIP10, TRIP4, TRIR, TRIT1, TRMO, TRMT1,
TRMT10B, TRMT112, TRMT13, TRMT1L, TRMT2A, TRMT44, TRMT5, TRMT6, TRMT61A, TRMT61B, TRMU, TRNAU1AP, TRNP1, TRNT1, TROAP, TRPA1, TRPC1, TRPC4AP, TRPM7, TRPT1, TRUB2, TSC22D1, TSC22D2, TSEN34, TSEN54,
TSGA10, TSHZ1, TSHZ3, TSLIG1, TSLIG3A, TSLIG3B, TSLIG3C, TSN, TSNARE1, TSNAXIP1, TSPAN10, TSPAN14, TSPAN17, TSPAN4, TSPOAP1, TSPYL1, TSPYL2, TSR1, TSR2, TSR3, TSSC4, TSSK2, TSSK3, TSSK6, TST,
TSTD2, TTBK2, TTC13, TTC14, TTC16, TTC17, TTC21A, TTC22, TTC23, TTC3, TTC31, TTC33, TTC4, TTC7A, TTC7B, TTC9, TTC9B, TTC9C, TTI1, TTI2, TTL, TTLL10, TTLL11, TTLL12, TTLL13,
TTLL4, TTLL6, TTLL7, TTPAL, TTYH2, TTYH3, TUB, TUBA1B, TUBA1C, TUBA4A, TUBB2A, TUBB4B, TUBD1, TUBG1, TUBGCP3, TUBGCP5, TUBGCP6, TUFM, TULP3, TULP4, TUT4, TUT7, TVP23A, TWSG1, TXLNA,
TXNDC11, TXNDC12, TXNDC15, TXNDC17, TXNDC5, TXNIP, TXNL1, TXNL4A, TXNL4B, TXNRD2, TXNRD3, TYK2, TYMS, TYW1, TYW1B, TYW2, TYW5, TZMP1, U2AF1L4, U2AF2, U2SURP, UAP1, UBA2, UBA3, UBA52,
UBA6, UBAC1, UBAC2, UBALD1, UBAP1, UBAP2, UBC, UBE2B, UBE2D1, UBE2D2, UBE2D3, UBE2D4, UBE2I, UBE2J1, UBE2J2, UBE2K, UBE2L5, UBE2M, UBE2O, UBE2Q1, UBE2QL1, UBE2R2, UBE2S, UBE2T, UBE2V1,
UBE2V2, UBE3A, UBE3C, UBE3D, UBE4B, UBFD1, UBIAD1, UBL3, UBL4A, UBL5, UBL7, UBOX5, UBP1, UBQLN1, UBQLN2, UBQLN4, UBR1, UBR3, UBR4, UBR5, UBTD1, UBTD2, UBXN1, UBXN10, UBXN2A,
UBXN6, UCK1, UCK2, UCKL1, UEVLD, UFC1, UFD1, UFL1, UFM1, UFSP1, UGCG, UGP2, UIMC1, ULBP1, ULBP2, ULK3, ULK4, UMAD1, UMPS, UNC119B, UNC13A, UNC13B, UNC45A, UNC50, UNC5B,
UNC79, UPF1, UPF2, UPF3A, UPK3BL1, UPP1, UPP2, UQCC1, UQCC4, UQCC5, UQCC6, UQCR10, UQCR11, UQCRH, UQCRQ, URB1, URB2, URGCP, URGCP-MRPS24, UROS, USE1, USF1, USF2, USH1G, USHBP1,
USO1, USP1, USP10, USP14, USP16, USP19, USP2, USP21, USP22, USP24, USP28, USP3, USP31, USP33, USP37, USP38, USP39, USP40, USP42, USP43, USP46, USP48, USP49, USP5, USP54,
USP6NL, USP8, USP9X, USPL1, UST, UTF1, UTP11, UTP15, UTP25, UTP3, UTP6, UTRN, UVRAG, UVSSA, VAC14, VAMP2, VAMP3, VAMP7, VAMP8, VANGL1, VANGL2, VAPA, VARS1, VARS2, VASH1,
VASN, VASP, VAT1, VAV2, VAV3, VCPIP1, VCPKMT, VDAC3, VEGFB, VEZF1, VEZT, VGF, VGLL4, VILL, VIPAS39, VIRMA, VKORC1, VMA12, VMA22, VMAC, VPS11, VPS13C, VPS13D, VPS16, VPS18,
VPS25, VPS26B, VPS26C, VPS28, VPS33A, VPS33B, VPS35L, VPS36, VPS37D, VPS4A, VPS4B, VPS50, VPS51, VPS52, VPS54, VPS9D1, VRK3, VSIG10, VSIR, VSNL1, VSTM4, VTA1, VTI1A, VTI1B, VWA1,
VWA8, VWC2L, VWDE, WAC, WAPL, WARS2, WAS, WASF1, WASHC2A, WASHC2C, WASHC5, WBP1, WBP4, WDFY1, WDFY2, WDHD1, WDR1, WDR13, WDR18, WDR20, WDR24, WDR25, WDR27, WDR3, WDR31,
WDR35, WDR36, WDR37, WDR4, WDR43, WDR45B, WDR46, WDR47, WDR5, WDR53, WDR54, WDR6, WDR62, WDR7, WDR70, WDR73, WDR74, WDR75, WDR81, WDR82, WDR87, WDR90, WDSUB1, WDTC1, WEE1,
WFDC3, WFDC5, WFIKKN1, WFS1, WHAMM, WHR1, WHRN, WIZ, WNK1, WNK2, WNT1, WNT2B, WNT7B, WNT9A, WRAP53, WRNIP1, WSB1, WSCD2, WWC2, WWP2, XAB2, XBP1, XKR9, XPNPEP3, XPO4,
XPO5, XPO6, XPOT, XRCC2, XRCC3, XRCC4, XRCC6, XRN1, XRN2, XRRA1, XTBD1, XXYLT1, XYLB, XYLT2, YAE1, YAF2, YARS1, YARS2, YBEY, YBX1, YBX2, YDJC, YES1, YIF1A, YIPF2,
YIPF3, YIPF4, YIPF5, YJU2B, YKT6, YLPM1, YME1L1, YPEL1, YPEL2, YRDC, YTHDC2, YTHDF1, YTHDF3, YWHAH, YWHAQ, YY1, ZAR1L, ZBED11, ZBED5, ZBED6, ZBED8L, ZBP1, ZBTB1, ZBTB11, ZBTB12,
ZBTB16, ZBTB17, ZBTB18, ZBTB2, ZBTB20, ZBTB21, ZBTB24, ZBTB26, ZBTB3, ZBTB32, ZBTB33, ZBTB34, ZBTB37, ZBTB39, ZBTB4, ZBTB40, ZBTB42, ZBTB43, ZBTB45, ZBTB46, ZBTB47, ZBTB48, ZBTB49, ZBTB5, ZBTB7A,
ZC2HC1A, ZC3H10, ZC3H11A, ZC3H11B, ZC3H11D, ZC3H12A, ZC3H13, ZC3H18, ZC3H3, ZC3H6, ZC3H7A, ZC3H8, ZC4H2, ZCCHC14, ZCCHC2, ZCCHC24, ZCCHC4, ZCCHC7, ZCCHC8, ZCCHC9, ZCRB1, ZCWPW1, ZCWPW2, ZDHHC12, ZDHHC13,
ZDHHC14, ZDHHC18, ZDHHC23, ZDHHC3, ZDHHC4, ZDHHC5, ZDHHC6, ZDHHC7, ZDHHC8, ZFAND5, ZFAT, ZFC3H1, ZFP14, ZFP30, ZFP36, ZFP36L2, ZFP41, ZFP62, ZFP69, ZFP69B, ZFP92, ZFPL1, ZFPM1, ZFR, ZFR2,
ZFTA, ZFTRAF1, ZFYVE19, ZFYVE21, ZFYVE26, ZFYVE28, ZFYVE9, ZGPAT, ZGRF1, ZHX1-C8orf76, ZKSCAN1, ZKSCAN2, ZMAT2, ZMAT3, ZMAT5, ZMIZ1, ZMPSTE24, ZMYM4, ZMYM5, ZMYND12, ZMYND15, ZMYND19, ZMYND8, ZNF10, ZNF101,
ZNF106, ZNF12, ZNF121, ZNF133, ZNF134, ZNF14, ZNF148, ZNF160, ZNF165, ZNF169, ZNF174, ZNF175, ZNF180, ZNF181, ZNF182, ZNF184, ZNF189, ZNF2, ZNF205, ZNF207, ZNF212, ZNF213, ZNF224, ZNF226, ZNF233,
ZNF236, ZNF239, ZNF250, ZNF251, ZNF26, ZNF266, ZNF268, ZNF274, ZNF276, ZNF277, ZNF280B, ZNF280D, ZNF281, ZNF282, ZNF283, ZNF292, ZNF3, ZNF30, ZNF304, ZNF316, ZNF317, ZNF318, ZNF319, ZNF32, ZNF320,
ZNF321P, ZNF324, ZNF324B, ZNF326, ZNF331, ZNF337, ZNF33B, ZNF34, ZNF341, ZNF35, ZNF354A, ZNF354B, ZNF367, ZNF383, ZNF384, ZNF385A, ZNF394, ZNF396, ZNF398, ZNF408, ZNF41, ZNF414, ZNF416, ZNF419, ZNF425,
ZNF436, ZNF438, ZNF445, ZNF449, ZNF45, ZNF462, ZNF467, ZNF473, ZNF484, ZNF487, ZNF488, ZNF490, ZNF496, ZNF497, ZNF501, ZNF502, ZNF507, ZNF511-PRAP1, ZNF512, ZNF512B, ZNF513, ZNF514, ZNF517, ZNF524, ZNF525,
ZNF528, ZNF536, ZNF543, ZNF550, ZNF554, ZNF555, ZNF558, ZNF561, ZNF564, ZNF569, ZNF570, ZNF576, ZNF578, ZNF579, ZNF580, ZNF581, ZNF582, ZNF583, ZNF584, ZNF585A, ZNF585B, ZNF586, ZNF589, ZNF592, ZNF593,
ZNF594, ZNF598, ZNF600, ZNF609, ZNF615, ZNF621, ZNF622, ZNF624, ZNF625, ZNF625-ZNF20, ZNF627, ZNF630, ZNF638, ZNF639, ZNF644, ZNF646, ZNF652, ZNF654, ZNF655, ZNF664, ZNF665, ZNF668, ZNF672, ZNF687, ZNF688,
ZNF689, ZNF692, ZNF696, ZNF7, ZNF70, ZNF703, ZNF707, ZNF709, ZNF713, ZNF714, ZNF718, ZNF721, ZNF736, ZNF74, ZNF740, ZNF746, ZNF747, ZNF75A, ZNF75D, ZNF764, ZNF768, ZNF77, ZNF770, ZNF774, ZNF775,
ZNF778, ZNF781, ZNF783, ZNF785, ZNF786, ZNF787, ZNF788P, ZNF79, ZNF793, ZNF8, ZNF805, ZNF81, ZNF816, ZNF821, ZNF83, ZNF830, ZNF837, ZNF839, ZNF84, ZNF852, ZNF860, ZNF862, ZNF865, ZNF891, ZNFX1,
ZNHIT1, ZNHIT2, ZNRD2, ZNRF1, ZNRF3, ZPR1, ZRANB3, ZRSR2, ZSCAN12, ZSCAN2, ZSCAN20, ZSCAN22, ZSCAN25, ZSCAN29, ZSCAN31, ZSCAN32, ZSCAN5A, ZSWIM1, ZSWIM2, ZSWIM3, ZSWIM4, ZSWIM6, ZSWIM8, ZSWIM9, ZW10,
ZWILCH, ZWINT, ZXDC, ZYG11B, ZYX, ZZEF1, ZZZ3
